microRNA set: regulation of epidermis development (GO:0045682)
Species: Homo sapiens
Database: miEAA, GO Annotations indirect mature

microRNAs (32):
hsa-miR-558, hsa-miR-6086, hsa-miR-34a-5p, hsa-miR-6511a-5p, hsa-miR-92a-3p, hsa-miR-4710, hsa-miR-197-3p, hsa-miR-4487, hsa-miR-1827, hsa-miR-221-3p, hsa-miR-7855-5p, hsa-miR-650, hsa-miR-92b-3p, hsa-miR-125b-5p, hsa-miR-2467-3p, hsa-miR-1292-3p, hsa-miR-1247-3p, hsa-miR-1910-3p, hsa-miR-192-5p, hsa-miR-3160-3p, hsa-miR-377-5p, hsa-miR-4257, hsa-miR-215-5p, hsa-miR-3612, hsa-miR-450b-5p,
hsa-miR-423-5p, hsa-miR-3176, hsa-miR-32-5p, hsa-miR-128-3p, hsa-miR-27a-3p, hsa-miR-1229-3p, hsa-miR-125a-5p
